Gene list: gabrd
Organism: Homo sapiens
Source: Harmonizome dataset GeneRIF Biological Term Annotations
Set type: biological term
Association: gene-biological term associations from literature-supported statements describing functions of genes
Measurement: association by literature curation
gamma-aminobutyric acid (GABA) A receptor, delta. Gamma-aminobutyric acid (GABA) is the major inhibitory neurotransmitter in the mammalian brain where it acts at GABA-A receptors, which are ligand-gated chloride channels. Chloride conductance of these channels can be modulated by agents such as benzodiazepines that bind to the GABA-A receptor. The GABA-A receptor is generally pentameric and there are five types of subunits: alpha, beta, gamma, delta, and rho. This gene encodes the delta subunit. Mutations in this gene have been associated with susceptibility to generalized epilepsy with febrile seizures, type 5. Alternatively spliced transcript variants have been described for this gene, but their biological validity has not been determined. [provided by RefSeq, Jul 2008] (NCBI Entrez Gene Database, 2563)

Genes (2):
- GABRD (gamma-aminobutyric acid type A receptor subunit delta)
- GABRB3 (gamma-aminobutyric acid type A receptor subunit beta3)
